Organism: Mus musculus
Source: Mouse Genome Informatics, Mammalian Phenotype annotations of single-gene genotypes
Further genes annotated only to more specific terms: 457

Genes whose perturbation gives this phenotype (305):
- Nodal: Nodal<tm1Mku>/Nodal<tm1.1Mku> PMID:11311163; Nodal<tm1Hmd>/Nodal<tm1Hmd> PMID:12654299; Nodal<tm4Rob>/Nodal<tm4Rob> PMID:12842913
- Neurog2: Neurog2<tm2Fgu>/Neurog2<tm2Fgu> PMID:10640277
- Adgra2: Adgra2<tm1.1Vlcg>/Adgra2<tm1.1Vlcg> PMID:21282641; Adgra2<tm1.2Bstc>/Adgra2<tm1.2Bstc> PMID:21421844
- Dyrk2 (dual-specificity tyrosine phosphorylation regulated kinase 2): Dyrk2<tm1.1Kyos>/Dyrk2<tm1.1Kyos> PMID:32758357
- Lrp4: Lrp4<tm2Her>/Lrp4<tm2Her> PMID:23986861
- Npnt: Npnt<em1Zhwe>/Npnt<em1Zhwe> PMID:34049960
- Fgfr3: Fgfr3<tm4.1Cxd>/Fgfr3<+> PMID:11406607
- Hoxa3: Hoxa3<tm1Mrc>/Hoxa3<tm1Mrc> PMID:1673020
- Crb3 (crumbs family member 3): Crb3<tm1.2Lprs>/Crb3<tm1.2Lprs> PMID:26631503
- Foxc2: Foxc2<tm1Miu>/Foxc2<tm1Miu> PMID:9409679
- Stxbp3: Stxbp3<tm1Yt>/Stxbp3<tm1Yt> PMID:15690082
- l4Jus20: l4Jus20/l4Jus20 PMID:16466971
- Fezf1: Fezf1<tm1Taku>/Fezf1<tm1Taku> PMID:19479999
- Kdm1a: Kdm1a<tm1.1Tche>/Kdm1a<tm1.1Tche> PMID:23637775
- Mapk8ip3: Mapk8ip3<tm1Rjd>/Mapk8ip3<tm1Rjd> PMID:12897243
- Maea: Maea<Gt(XG702)Byg>/Maea<Gt(XG702)Byg> PMID:16707498
- Cntfr: Cntfr<tm1.1Lex>/Cntfr<tm1.1Lex> PMID:18588528
- Pros1: Pros1<tm1.1Ansc>/Pros1<tm1.1Ansc> PMID:19567881
- Bmp4: Bmp4<tm1Blh>/Bmp4<tm3.1Blh> PMID:11857779
- Tie1: Tie1<tm1.1Scba>/Tie1<tm1.1Scba> PMID:20223757
- Pthlh: Pthlh<tm1Hmk>/Pthlh<tm1Hmk> PMID:11994406; Pthlh<tm1Hmk>/Pthlh<tm1Hmk> PMID:15162506; Pthlh<tm1Hmk>/Pthlh<tm1Hmk> PMID:8314082
- Nxn: Nxn<l11Jus13>/Nxn<l11Jus13> PMID:16466971; Nxn<tm1Hmik>/Nxn<tm1Hmik> PMID:20970343
- Itgb4: Itgb4<tm1Fgg>/Itgb4<tm1Fgg> PMID:9670011
- vsd: vsd/vsd PMID:15548583
- Scn9a: Scn9a<tm1Dgen>/Scn9a<tm1Dgen>
- Tyrp1: Tyrp1<b-1OZ>/Tyrp1<b-1OZ>
- Lgr4: Lgr4<tm1.2Knis>/Lgr4<tm1.2Knis> PMID:21523854; Lgr4<tm1.1(cre/ERT2)Npa>/Lgr4<tm1.1(cre/ERT2)Npa> PMID:24680895
- Stat3 (signal transducer and activator of transcription 3): Stat3<tm2Vpo>/Stat3<tm2Vpo> PMID:15021879
- Slc35a3: Slc35a3<em1Tfric>/Slc35a3<em1Tfric> PMID:37053259
- Morf4l1: Morf4l1<tm1Kto>/Morf4l1<tm1Kto> PMID:15798182
- Grin1 (glutamate receptor, ionotropic, NMDA1 (zeta 1)): Grin1<tm1Cur>/Grin1<tm1Cur> PMID:8060614
- Ryr1: Ryr1<tm1Slh>/Ryr1<tm1Slh> PMID:16284304
- Kitl: Kitl<Sl-gb>/Kitl<Sl-gb> PMID:12242245; Kitl<Sl-J>/Kitl<Sl-J>; Kitl<Sl-31H>/Kitl<Sl-31H>; 2 more
- Lrp2: Lrp2<tm1Her>/Lrp2<tm1Her> PMID:8710893
- Wdpcp (WD repeat containing planar cell polarity effector): Wdpcp<tm1.1Clo>/Wdpcp<tm1.1Clo> PMID:24302887
- Lmo4: Lmo4<tm1Gan>/Lmo4<tm1Gan> PMID:19913004
- Sc5d: Sc5d<tm1Fdp>/Sc5d<tm1Fdp> PMID:12812989; Sc5d<N224K>/Sc5d<N224K>
- Dhrs3: Dhrs3<tm1(NCOM)Mfgc>/Dhrs3<tm1(NCOM)Mfgc> PMID:24733397
- Efemp2 (epidermal growth factor-containing fibulin-like extracellular matrix protein 2): Efemp2<tm1Dgen>/Efemp2<tm1Dgen> PMID:16478991; Efemp2<tm1.2Hiya>/Efemp2<tm1.2Hiya> PMID:20019329
- Nog: Nog<tm1Amc>/Nog<tm1Amc> PMID:9585504; Nog<tm1Amc>/Nog<tm1Amc> PMID:11330864; Nog<tm1Amc>/Nog<tm1Amc> PMID:16712836
- Psmf1: Psmf1<em1Hs>/Psmf1<em1Hs> PMID:31754024
- Cdk5: Cdk5<tm1Kul>/Cdk5<tm1Kul> PMID:8855328
- Agrn: Agrn<tm1Jrs>/Agrn<tm1Jrs> PMID:8653788; Agrn<tm3Jrs>/Agrn<tm3Jrs> PMID:10402191
- Nup50: Nup50<tm1Clur>/Nup50<tm1Clur> PMID:10891500
- Crim1: Crim1<Gt(KST264)Byg>/Crim1<Gt(KST264)Byg> PMID:17106887
- Lox: Lox<tm1Ikh>/Lox<tm1Ikh> PMID:12473682; Lox<tm1Soin>/Lox<tm1Soin> PMID:12417550
- Tbc1d24 (TBC1 domain family, member 24): Tbc1d24<em1Tbf>/Tbc1d24<em1Tbf> PMID:30602030
- Pax2: Pax2<tm2(Pax5)Mbu>/Pax2<tm2(Pax5)Mbu> PMID:10934015; Pax2<tm1Mbu>/Pax2<tm1Mbu> PMID:10934015; Pax2<M1Bpb>/Pax2<M1Bpb> PMID:20221250
- L3mbtl3: L3mbtl3<tm1Tmiy>/L3mbtl3<tm1Tmiy> PMID:15889154
- Six1: Six1<tm1Mair>/Six1<tm1Mair> PMID:12668636; Six1<tm1Kwk>/Six1<tm1Kwk> PMID:14695375; Six1<tm1Mair>/Six1<tm1Mair> PMID:12834866
- l11Jus10: l11Jus10/l11Jus10 PMID:16466971
- Nup98: Nup98<tm1Jvd>/Nup98<tm1Jvd> PMID:11248054
- Oga (O-GlcNAcase): Oga<Gt(YTC085)Byg>/Oga<Gt(YTC085)Byg> PMID:22314054
- Wt1: Wt1<tm1Jae>/Wt1<tm1Jae> PMID:10469569; Wt1<tm1Nhsn>/Wt1<tm1Nhsn> PMID:17525726
- Ripk4: Ripk4<tm1Pmh>/Ripk4<tm1Pmh> PMID:12194825
- Hes1: Hes1<tm1Fgu>/Hes1<tm1Fgu> PMID:8543157
- Hoxa1: Hoxa1<tm1Ipc>/Hoxa1<tm1Ipc> PMID:1680563; Hoxa1<tm3.1Mrc>/Hoxa1<tm3.1Mrc> PMID:21940751
- Fbxw7: Fbxw7<tm1.1Iken>/Fbxw7<+> PMID:29386660
- l11Jus40: l11Jus40/l11Jus40 PMID:16466971
- Trim37: mul/mul PMID:21305688
- Six3: Six3<tm1Gco>/Six3<tm1Gco> PMID:12569128
- Hbb: Hbb<tm1Unc>/Hbb<tm1Unc> PMID:8475058; Hbb<tm1.1(HBG1,HBB*)Ryan>/Hbb<tm1.1(HBG1,HBB*)Ryan> PMID:19098001
- Nedd4: Nedd4<Gt(XA209)Byg>/Nedd4<Gt(XA209)Byg> PMID:18812566; Nedd4<Gt(XB398)Byg>/Nedd4<Gt(XB398)Byg> PMID:18931680; Nedd4<tm2Bros>/Nedd4<tm2Bros> PMID:20159449
- Pknox1: Pknox1<Gt(OST71835)Lex>/Pknox1<Gt(OST71835)Lex> PMID:16847320
- Celsr1: Celsr1<Crsh>/Celsr1<Crsh> PMID:12842012; Celsr1<Scy>/Celsr1<Scy> PMID:12842012
- Rf: Rf/Rf
- Atp7a: Atp7a<Mo-Btlr>/Y; Atp7a<Mo-dp>/Y
- Rnaseh2a: Rnaseh2a<tm1Crh>/Rnaseh2a<tm1Crh> PMID:26880576
- Ctnnb1: Ctnnb1<tm1.2Wvv>/Ctnnb1<tm1.2Wvv> PMID:21307168
- Pdgfb: Pdgfb<tm1Cbet>/Pdgfb<tm3.1Cbet> PMID:12897053
- Birc6: Birc6<tm1Sjen>/Birc6<tm1Sjen> PMID:15485903
- Dmrt2: Dmrt2<tm1Rjo>/Dmrt2<tm1Rjo> PMID:16387292
- Nr2f1: Nr2f1<tm1Mist>/Nr2f1<tm1Mist> PMID:17021036
- l11Jus30: l11Jus30/l11Jus30 PMID:16466971
- Hic1: Hic1<tm1Sbb>/Hic1<tm1Sbb> PMID:10655551
- Tulp4: Tulp4<tm1a(KOMP)Wtsi>/Tulp4<tm1a(KOMP)Wtsi> PMID:38115643
- l11Jus74: l11Jus74/l11Jus74 PMID:21917142
- Rnaseh2b: Rnaseh2b<tm1a(EUCOMM)Wtsi>/Rnaseh2b<tm1a(EUCOMM)Wtsi> PMID:22802351
- Tor1a: Tor1a<tm1Yql>/Tor1a<tm1Yql> PMID:16242683
- Fgf10: Fgf10<tm1Wss>/Fgf10<tm1Wss> PMID:9784490; Fgf10<tm1Ska>/Fgf10<tm1Ska> PMID:9916808
- Foxg1: Foxg1<tm1(cre)Skm>/Foxg1<tm1(cre)Skm> PMID:10837119
- Ep300: Ep300<tm1Reck>/Ep300<+> PMID:14517255
- Adam17 (a disintegrin and metallopeptidase domain 17): Adam17<tm1.2Rain>/Adam17<tm1.2Rain> PMID:23354118
- Tpt1: Tpt1<tm1Kefu>/Tpt1<tm1Kefu> PMID:19364479
- Cyp26a1: Cyp26a1<tm1.1Hmd>/Cyp26a1<tm1.1Hmd> PMID:11157777
- Mafb: Mafb<tm1Mhs>/Mafb<tm1Mhs> PMID:14513037
- Evc2 (EvC ciliary complex subunit 2): Evc2<tm1.1Vlrp>/Evc2<tm1.1Vlrp> PMID:23026747
- Cyp26b1: Cyp26b1<tm1Dcp>/Cyp26b1<tm1Dcp> PMID:25102060
- Tmem132a: Tmem132a<tm1a(KOMP)Wtsi>/Tmem132a<tm1a(KOMP)Wtsi> PMID:39385148
- l11Jus43: l11Jus43/l11Jus43 PMID:16466971
- Nkx3-2: Nkx3-2<tm1Bobh>/Nkx3-2<tm1Bobh> PMID:10449756
- Chst14: Chst14<tm1.1Msch>/Chst14<tm1.1Msch> PMID:23360803
- Abca12: Abca12<smsk>/Abca12<smsk> PMID:27551807
- Erbb3: Erbb3<tm1Cbm>/Erbb3<tm1Cbm> PMID:9338783; Erbb3<tm2Cbm>/Erbb3<tm2Cbm> PMID:9338783
- Tbx1: Tbx1<tm1.1Dsr>/Tbx1<tm1.1Dsr> PMID:25209980
- Robo3: Robo3<tm1Matl>/Robo3<tm1Matl> PMID:15084255
- Rpl10a: Rpl10a<em2Mbar>/Rpl10a<em2Mbar> PMID:36123354
- Borcs5: Borcs5<em1Jusb>/Borcs5<em1Jusb> PMID:32553155
- Stim1: Stim1<tm1.1Kuro>/Stim1<tm1.1Kuro> PMID:18059272; Stim1<tm3Ics>/Stim1<tm3Ics> PMID:30576443
- Fgf18: Fgf18<tm1Sjt>/Fgf18<tm1Sjt> PMID:11937494
- Ntn1: Ntn1<Gt(IRESBetageo)1Pgr>/Ntn1<Gt(IRESBetageo)1Pgr> PMID:10654596; Ntn1<Gt(ST629)Byg>/Ntn1<Gt(ST629)Byg> PMID:12636918
- Kdm6a: Kdm6a<tm1.2Kaig>/Y PMID:22949634
- Scn2a: Scn2a<em1Gsp>/Scn2a<em1Gsp> PMID:34156984
- Selenoi: Selenoi<em1.1Prh>/Selenoi<em1.1Prh> PMID:32502470
- Nuak1: Nuak1<tm1Sia>/Nuak1<tm1Sia> PMID:16715502
- Lmx1b: Lmx1b<Icst>/Lmx1b<Icst> PMID:24809698
- Tfpi: Tfpi<tm1Gjb>/Tfpi<tm1Gjb> PMID:9819035
- Ackr3: Ackr3<tm1Litt>/Ackr3<tm1Litt>
- Ccdc8: Ccdc8<tm1.2Yxi>/Ccdc8<tm1.2Yxi> PMID:31343991
- Sod2: Sod2<tm1Cje>/Sod2<tm1Cje> PMID:11677043
- Cited2: Cited2<tm1Bha>/Cited2<tm1Bha> PMID:11694877
- Grhl3: Grhl3<tm1Bogi>/Grhl3<tm1Bogi> PMID:16949565; Grhl3<tm2.1(F2rl1)Cgh>/Grhl3<tm2.1(F2rl1)Cgh> PMID:21245842
- Pdpk1: Pdpk1<tm1Bcol>/Pdpk1<tm1Bcol> PMID:16219676
- l4Jus12: l4Jus12/l4Jus12 PMID:16466971
- Kmt2a: Kmt2a<tm1Clgr>/Kmt2a<tm1Clgr> PMID:16981007
- Neo1: Neo1<Gt(KST265)Byg>/Neo1<Gt(KST265)Byg> PMID:12636918
- Cacna1s: Cacna1s<mdg>/Cacna1s<mdg> PMID:14300095
- Synj1: Synj1<Gt(pT1ATGBetageo)1Ruiz>/Synj1<Gt(pT1ATGBetageo)1Ruiz> PMID:12904583
- Ndst1: Ndst1<tm1.1Grob>/Ndst1<tm1.1Grob> PMID:16020517
- Polb: Polb<tm1.1Rsky>/Polb<tm1.1Rsky> PMID:8016642
- Hs2st1: Hs2st1<Gt(pGT1.8TM)ST125Nimr>/Hs2st1<Gt(pGT1.8TM)ST125Nimr> PMID:9637690
- Kmt2c (lysine (K)-specific methyltransferase 2C): Kmt2c<Gt(XM083)Byg>/Kmt2c<Gt(XM083)Byg> PMID:24368734
- Nell1: Nell1<l7R6-6R>/Nell1<l7R6-6R> PMID:16537572; Nell1<l7R6-4R>/Nell1<l7R6-4R>; Nell1<l7R6-1R>/Nell1<l7R6-4R>; 6 more
- Hat1: Hat1<tm1.1Mrpa>/Hat1<tm1.1Mrpa> PMID:23754951
- l1Rk4: l1Rk4/l1Rk4
- 12aex: 12aex/12aex PMID:15755804
- Cacnb1: Cacnb1<tm1Rgg>/Cacnb1<tm1Rgg> PMID:8943043
- Hlx: Hlx<tm1Rph>/Hlx<tm1Rph> PMID:16854219
- Mirc1: Mirc1<tm1.2Tyj>/Mirc1<tm1.2Tyj> PMID:26029871; Mirc1<tm4.1Aven>/Mirc1<tm4.1Aven> PMID:26029871
- Mecom: Mecom<Jbo>/Mecom<tm1Mmor> PMID:17029558
- Br: Br/Br PMID:11511678
- Scn4a: Scn4a<m1Aaa>/Scn4a<m1Aaa> PMID:25348630; Scn4a<m1Aaa>/Scn4a<tm1.1Ljh> PMID:25348630
- Hectd1: Hectd1<opm>/Hectd1<opm> PMID:15755804
- Gba1 (glucosylceramidase beta 1): Gba1<tm1Ggb>/Gba1<tm1Ggb> PMID:14578207
- Sig: Sig/Sig
- Gad1 (glutamate decarboxylase 1): Gad1<tm1.1Rpa>/Gad1<tm1.1Rpa> PMID:17582330
- Tor1aip1: Tor1aip1<Gt(GST004691)Lex>/Tor1aip1<Gt(GST004691)Lex> PMID:20457914
- Apaf1 (apoptotic peptidase activating factor 1): Apaf1<ytj>/Apaf1<ytj> PMID:23892366
- Rapsn: Rapsn<tm1Jrs>/Rapsn<tm1Jrs> PMID:7675108
- Chmp1a: Chmp1a<Gt(XC472)Byg>/Chmp1a<Gt(XC472)Byg> PMID:30044992
- Rere: Rere<eyes3>/Rere<om> PMID:33772547
- Chat: Chat<tm1Fhg>/Chat<tm1Fhg> PMID:12533614
- l11Jus31: l11Jus31/l11Jus31 PMID:16466971
- Pcdhg: Pcdhg<tm1Sch>/Pcdhg<tm1Sch> PMID:15711011; Pcdhg<tm1.1Sch>/Pcdhg<tm1.1Sch> PMID:15711011
- Ppil1: Ppil1<em4Jgg>/Ppil1<em4Jgg> PMID:33220177
- Pnn: Pnn<tm1Sps>/Pnn<tm1Sps> PMID:17654715
- Gja1: Gja1<Gt(ROSANBetageo)15C3Masn>/Gja1<Gt(ROSANBetageo)15C3Masn> PMID:17644066
- G3bp1: G3bp1<tm1Tazi>/G3bp1<tm1Tazi> PMID:16166649
- Zeb1 (zinc finger E-box binding homeobox 1): Zeb1<tm1.2Mpst>/Zeb1<tm1.2Mpst> PMID:28176446
- Lhx1: Lhx1<tm1Bhr>/Lhx1<tm1Bhr> PMID:7700351
- Cxcr4: Cxcr4<tm1Yzo>/Cxcr4<tm1Yzo> PMID:21124917; Cxcr4<tm3.1Yzo>/Cxcr4<tm3.1Yzo> PMID:21124917
- oel: oel/oel
- Fgfr2: Fgfr2<tm1.1Dsn>/Fgfr2<tm1.1Dsn> PMID:10631169; Fgfr2<tm3Dsn>/Fgfr2<tm3Dsn> PMID:11180951
- Tyr: Tyr<c-112K>/Tyr<c-112K> PMID:12215665; Tyr<c-10R75M>/Tyr<c-10R75M>; Tyr<c-112K>/Tyr<c-112K>; 1 more
- Ywhae (tyrosine 3-monooxygenase/tryptophan 5-monooxygenase activation protein, epsilon polypeptide): Ywhae<tm1Awb>/Ywhae<tm1Awb> PMID:23071090
- Kcnt1: Kcnt1<em1Lekk>/Kcnt1<em1Lekk> PMID:32081855
- Mia3: Mia3<tm1Lex>/Mia3<tm1Lex> PMID:21606205
- Ciapin1: Ciapin1<tm1Yzka>/Ciapin1<tm1Yzka> PMID:14970183
- Vegfa: Vegfa<tm1Dco>/Vegfa<tm1Dco> PMID:8602241
- Kat6a: Kat6a<tm1Avo>/Kat6a<tm1Avo> PMID:16651658
- Psen1 (presenilin 1): Psen1<tm1Pcw>/Psen1<tm1Pcw> PMID:9153393; Psen1<tm4.1Shn>/Psen1<tm4.1Shn> PMID:25741723; Psen1<tm5.1Shn>/Psen1<tm5.1Shn> PMID:25741723
- Dnase2a: Dnase2a<tm1Aea>/Dnase2a<tm1Aea> PMID:12181746
- Dlx5: Dlx5<tm1Jlr>/Dlx5<tm1Jlr> PMID:10433912; Dlx5/Dlx6<tm1Levi>/Dlx5/Dlx6<tm1Levi> PMID:12112878
- Gfra1: Gfra1<tm3Jmi>/Gfra1<tm3Jmi> PMID:15541311
- Luzp1: Luzp1<tm1Acch>/Luzp1<tm1Acch> PMID:18801334
- Erbb2: Erbb2<tm4(Erbb2)Mul>/Erbb2<tm1Haus> PMID:15496447; Erbb2<tm6(Erbb2)Mul>/Erbb2<tm1Haus> PMID:15496447; Erbb2<tm7(Erbb2)Mul>/Erbb2<tm1Haus> PMID:15496447
- Rfx4 (regulatory factor X, 4 (influences HLA class II expression)): Rfx4<Tg(Myh6-CYP2J2)Tr5Dcz>/Rfx4<Tg(Myh6-CYP2J2)Tr5Dcz> PMID:12925582
- Ube2l3: Ube2l3<m1Hrb>/Ube2l3<m1Hrb> PMID:8901595
- 97c2: 97c2/97c2 PMID:15755804
- Zswim8: Zswim8<em#Dpbl>/Zswim8<em#Dpbl> PMID:37532519
- Dlx6: Dlx5/Dlx6<tm1Levi>/Dlx5/Dlx6<tm1Levi> PMID:12112878
- Kirrel1: Kirrel1<tm1.2Geno>/Kirrel1<tm1.2Geno> PMID:27430022
- Proc: Proc<tm1Fjc>/Proc<tm1Fjc> PMID:9788960
- Ptges3: Ptges3<tm1Nkt>/Ptges3<tm1Nkt> PMID:17719010
- Chuk: Chuk<tm1.1Mpa>/Chuk<tm1.1Mpa> PMID:17351639
- Lhx4 (LIM homeobox protein 4): Lhx4<tm1Ssp>/Lhx4<tm1Ssp> PMID:7913017
- Otud6b: Otud6b<tm1b(EUCOMM)Wtsi>/Otud6b<tm1b(EUCOMM)Wtsi> PMID:28343629
- Pik3r1: Pik3r1<tm2Dfr>/Pik3r1<tm2Dfr>
- Lgr5: Lgr5<tm1.1(cre/ERT2)Npa>/Lgr5<tm1.1(cre/ERT2)Npa> PMID:24680895
- Egfr (epidermal growth factor receptor): Egfr<tm1Mag>/Egfr<tm1Mag> PMID:7618084
- Anks6 (ankyrin repeat and sterile alpha motif domain containing 6): Anks6<tm1d(KOMP)Wtsi>/Anks6<tm1d(KOMP)Wtsi> PMID:32886109
- Gcn1 (GCN1 activator of EIF2AK4): Gcn1<em2Itohk>/Gcn1<em2Itohk> PMID:32324833
- Trio: Trio<tm1Mst>/Trio<tm1Mst> PMID:11050238
- Orai1: Orai1<tm1Rao>/Orai1<tm1Rao> PMID:18591248
- Rc3h1 (RING CCCH (C3H) domains 1): Rc3h1<tm1.2Cgv>/Rc3h1<tm1.2Cgv> PMID:23583642
- Rfng: Rfng<tm2Tfv>/Rfng<tm2Tfv> PMID:10391239
- Phc1: Phc1<tm1Os>/Phc1<tm1Os> PMID:9367423; Phc1<tm1Os>/Phc1<tm1Os> PMID:16024804
- Chrd: Chrd<tm1Emdr>/Chrd<tm1Emdr> PMID:12810603; Chrd<tm1Emdr>/Chrd<tm1Emdr> PMID:10688202
- Sfn: Sfn<Er>/Sfn<Er> PMID:16239341
- Arhgap35: Arhgap35<tm1Jset>/Arhgap35<tm1Jset> PMID:26859289; Arhgap35<m1Bchd>/Arhgap35<tm1Jset> PMID:26859289
- Ptk7: Ptk7<Gt(Betageo)1Matl>/Ptk7<Gt(Betageo)1Matl> PMID:15229603
- Atp23: Atp23<em1Cya>/Atp23<em1Cya> PMID:35682694
- l11Jus44: l11Jus44/l11Jus44 PMID:16466971
- Rspo2: Rspo2<ftls>/Rspo2<ftls> PMID:12782276; Rspo2<tm1Nuv>/Rspo2<tm1Nuv> PMID:17904116; Rspo2<tm1Hoka>/Rspo2<tm1Hoka> PMID:18067586
- Crk: Crk<tm1.1Cur>/Crk<tm1.1Cur> PMID:16880535
- Fstl1: Fstl1<tm1.2Mvdh>/Fstl1<tm1.2Mvdh> PMID:21826198; Fstl1<tm2.1(cre/ERT2)Mvdh>/Fstl1<tm2.1(cre/ERT2)Mvdh> PMID:21826198
- Jmjd6: Jmjd6<tm1Gbf>/Jmjd6<tm1Gbf> PMID:15345036
- Pou4f1: Pou4f1<tm1Dsl>/Pou4f1<tm1Dsl> PMID:15194866
- l11Jus24: l11Jus24/l11Jus24 PMID:16466971
- Uncx (UNC homeobox): Uncx<tm1Akis>/Uncx<tm1Akis> PMID:10804169; Uncx<tm1Pgr>/Uncx<tm1Pgr> PMID:10804168
- Wls: Wls<em1Jgg>/Wls<em1Jgg> PMID:34587386; Wls<em2Jgg>/Wls<em2Jgg> PMID:34587386
- Apc: Apc<Min>/Apc<tm1Tno> PMID:20084116; Apc<tm1.1Tno>/Apc<tm1Tno> PMID:20084116
- Dchs1: Dchs1<tm1.2Irv>/Dchs1<tm1.2Irv> PMID:21303848
- Cc2d1a: Cc2d1a<tm1Zjc>/Cc2d1a<tm1Zjc> PMID:21273312
- Mn1: Mn1<tm1Ecz>/Mn1<tm1Ecz> PMID:15870292
- Trp63: Trp63<tm3Aam>/Trp63<tm3Aam> PMID:23775923; Trp63<tm3.1Aam>/Trp63<tm3.1Aam> PMID:23775923; Trp63<tm3.2Aam>/Trp63<tm3.2Aam> PMID:23775923
- Wiz: Wiz<em1Ccpcz>/Wiz<em1Ccpcz> PMID:34150743
- Kctd1: Kctd1<Mhdahst014>/Kctd1<Mhdahst014> PMID:28818080
- Znrf3: Znrf3<tm1.1Fcon>/Znrf3<tm1.1Fcon> PMID:22575959
- Itga6: Itga6<tm1Egl>/Itga6<tm1Egl> PMID:8673141; Itga6<tm2.1Egl>/Itga6<tm2.1Egl> PMID:24227711
- Pitx1: Pitx1<tm1Jdr>/Pitx1<tm1Jdr> PMID:10101115
- Ror2: Ror2<tm1Gdy>/Ror2<tm1Gdy> PMID:10700181
- Sepsecs: Sepsecs<tm1.1Usch>/Sepsecs<tm1.1Usch> PMID:34794077
- Ttbk2: Ttbk2<bby>/Ttbk2<tm1a(EUCOMM)Hmgu> PMID:30532139
- Pax6: Pax6<Sey>/Pax6<Sey> PMID:7649798; Pax6<Aey80>/Pax6<Aey80> PMID:23592925
- Arl8b: Arl8b<Gt(AK0793)Wtsi>/Arl8b<Gt(AK0793)Wtsi> PMID:28827407
- Kmt2b: Kmt2b<Gena263>/Kmt2b<Gena263> PMID:23826075
- Jag2: Jag2<tm1Grid>/Jag2<tm1Grid> PMID:9531541
- Shh: Shh<tm1Amc>/Shh<tm1Amc> PMID:9768360
- Pax3: Pax3<Sp-d>/Pax3<Sp-d> PMID:14170406; Pax3<tm3.1(Pax7)Buck>/Pax3<tm3.1(Pax7)Buck> PMID:15132998; Pax3<tm3.1(Pax7)Buck>/Pax3<Sp> PMID:15132998; 1 more
- hle: hle/hle PMID:19614604
- Jarid2: Jarid2<Gt(ROSA)1Gel>/Jarid2<Gt(ROSA)1Gel> PMID:10807864
- Slc32a1: Slc32a1<tm1Bros>/Slc32a1<tm1Bros> PMID:16701208; Slc32a1<tm1.1Bgc>/Slc32a1<tm1.1Bgc> PMID:20333300
- Prdm16: Prdm16<Gt(OST67423)Lex>/Prdm16<Gt(OST67423)Lex>
- Bpnt2: Bpnt2<tm1.2Aros>/Bpnt2<tm1.2Aros> PMID:30865697; Bpnt2<tm1.1Aros>/Bpnt2<tm1.1Aros> PMID:30865697
- Pygo2: Pygo2<tm1.2Xdai>/Pygo2<tm1.2Xdai> PMID:17458864
- Pkd1: Pkd1<tm2Jzh>/Pkd1<tm2Jzh> PMID:11689485
- Sp8: Sp8<tm1Aman>/Sp8<tm1Aman> PMID:14597661
- Irf6: Irf6<Gt(OST398253)Lex>/Irf6<Gt(OST398253)Lex>
- Edn1: Edn1<tm1Utj>/Edn1<tm1Utj> PMID:8152482
- Nabp2: Nabp2<tm1.2Nfel>/Nabp2<tm1.2Nfel> PMID:22940690
- Tmem98: Tmem98<Rwhs>/Tmem98<Rwhs> PMID:31266059
- Rxra: Rxra<tm1.1Pcn>/Rxra<tm1.1Pcn> PMID:19255444
- Ski: Ski<tm1Cco>/Ski<tm1Cco> PMID:9284043
- Tfap2a: Tfap2a<tm1Will>/Tfap2a<tm1Will> PMID:8622766; Tfap2a<tm1Jae>/Tfap2a<tm1Jae> PMID:8622765; Tfap2a<Mhdador>/Tfap2a<Mhdador> PMID:15181535
- Evc: Evc<tm1Jago>/Evc<tm1Jago> PMID:23026747
- Dis3l2: Dis3l2<em1Jtm>/Dis3l2<em1Jtm> PMID:29950491; Dis3l2<em3Jtm>/Dis3l2<em3Jtm> PMID:29950491
- Robo1: Robo1<tm1.1Ljr>/Robo1<tm1.1Ljr> PMID:16690755
- Col1a2: Col1a2<tm1.1Mcbr>/Col1a2<tm1.1Mcbr> PMID:19594296
- Hand2os1: Hand2os1<em2Shx>/Hand2os1<em2Shx> PMID:29420831
- Dnm2: Dnm2<tm4.1Ics>/Dnm2<tm4.1Ics> PMID:32809972
- Sox10: Sox10<tm2(rtTA)Weg>/Sox10<tm2(rtTA)Weg> PMID:15493017
- Gli3: Gli3<Xt-J>/Gli3<Xt-J> PMID:8387379; Gli3<tm2Blnw>/Gli3<tm2Blnw> PMID:17400206
- l4Jus13: l4Jus13/l4Jus13 PMID:16466971
- Meg3: Meg3<tm1Itl>/Meg3<tm1Itl> PMID:20610486; Meg3<tm1Itl>/Meg3<+> PMID:20610486
- Arid1b: Arid1b<em1Hzhu>/Arid1b<em1Hzhu> PMID:28695822
- Notch2: Notch2<tm1.1Ecan>/Notch2<tm1.1Ecan> PMID:26627824
- En1: En1<tm1Gld>/En1<tm1Gld> PMID:17015829
- F10ex: F10ex/F10ex PMID:15755804
- Larp7: Larp7<tm1Ymat>/Larp7<tm1Ymat> PMID:23154982
- Fgf9: Fgf9<tm1Dor>/Fgf9<tm1Dor> PMID:11290325; Fgf9<tm1.2Fwan>/Fgf9<tm1.2Fwan> PMID:16496342
- Wdfy3: Wdfy3<disc>/Wdfy3<disc> PMID:25198012; Wdfy3<tm1a(KOMP)Mbp>/Wdfy3<tm1a(KOMP)Mbp> PMID:25198012; Wdfy3<Tn(pb-Act-RFP)1.1Zhu>/Wdfy3<Tn(pb-Act-RFP)1.1Zhu> PMID:30428088
- Kras: Kras<tm4.1Bbd>/Kras<tm4.1Bbd> PMID:25359213
- l11Jus22: l11Jus22/l11Jus22 PMID:16466971
- Usp14: Usp14<nmf375>/Usp14<nmf375> PMID:24358326
- Spop: Spop<Gt(BGB118)Byg>/Spop<Gt(BGB118)Byg> PMID:20811152
- Pst: Pst/Pst<+>
- Usp24: Usp24<Gt(XB614)Byg>/Usp24<Gt(XB614)Byg> PMID:33355202
- Specc1l: Specc1l<em2Kumc>/Specc1l<em2Kumc> PMID:34302166; Specc1l<em1Kumc>/Specc1l<tm1Kumc> PMID:33446878
- Nosip: Nosip<Gt(OST138992)Lex>/Nosip<Gt(OST138992)Lex> PMID:25546391
- Lrp1: Lrp1<tm3Ajmr>/Lrp1<tm3Ajmr> PMID:16382151
- Dll1: Dll1<tm1Gos>/Dll1<tm2Gos> PMID:17194759
- cab: cab/cab PMID:478289
- Nr5a1: Nr5a1<tm2.1Klp>/Nr5a1<tm2.1Klp> PMID:11124111
- Sucla2: Sucla2<Gt(SAbetageo)1Bhg>/Sucla2<Gt(SAbetageo)1Bhg> PMID:24271779
- Gli2: Gli2<tm1Alj>/Gli2<tm1Alj> PMID:9006072; Gli2<tm1Alj>/Gli2<tm1Alj> PMID:15496441; Gli2<tm6.1Alj>/Gli2<tm6.1Alj> PMID:16571625; 1 more
- l11Jus33: l11Jus33/l11Jus33 PMID:16466971
- Tapt1: Tapt1<L5Jcs1>/Tapt1<L5Jcs1> PMID:16024820
- Ift172: Ift172<avc1>/Ift172<avc1> PMID:21653639
- Col2a1: Col2a1<tm1Prc>/Col2a1<tm1Prc> PMID:7590256; Col2a1<Dmm>/Col2a1<Dmm> PMID:8192242; Col2a1<Rgsc856>/Col2a1<Rgsc856> PMID:21538020; 2 more
- Nfat5: Nfat5<tm1Snh>/Nfat5<tm1Snh> PMID:15247420
- Scrib: Scrib<Crc>/Scrib<Crc> PMID:10862153; Scrib<Crc>/Scrib<Crc> PMID:12112872; Scrib<tm1.2Phum>/Scrib<tm1.2Phum> PMID:21965329
- Lrp6: Lrp6<Gt(Ex187)Byg>/Lrp6<Gt(Ex187)Byg> PMID:11029008
- Qki: Qki<qk-k2>/Qki<qk-kt4> PMID:3410318
- Nr3c1: Nr3c1<tm1Gsc>/Nr3c1<tm1Gsc> PMID:14578211
- Satb2: Satb2<tm1Rug>/Satb2<tm1Rug> PMID:16751105
- Htt: Htt<tm1Mem>/Htt<tm7Mem> PMID:9398841
- Zic2: Zic2<m1Nisw>/Zic2<m1Nisw> PMID:23413832
- Pth1r: Pth1r<tm1Hmk>/Pth1r<tm1Hmk> PMID:8662561
- Phf6: Phf6<em2Azbi>/Y PMID:30403997; Phf6<em2Azbi>/Phf6<em2Azbi> PMID:30403997; Phf6<tm1.2Avo>/Y PMID:30755422
- l11Jus57: l11Jus57/l11Jus57 PMID:16466971
- Shroom3: Shroom3<Gt(ROSA53)Sor>/Shroom3<Gt(ROSA53)Sor> PMID:10589677; Shroom3<m1Nisw>/Shroom3<m1Nisw>
- Kit: Kit<W-ei>/Kit<W-ei>; Kit<W-42J>/Kit<W-42J> PMID:7274658; Kit<W-34J>/Kit<W-34J> PMID:7274658; 6 more
- Sox11: Sox11<tm1.2Vlf>/Sox11<tm1.2Vlf> PMID:20596238
- Ahdc1: Ahdc1<em#Oro>/? PMID:35585237
- Hesx1: Hesx1<tm1(cre)Jpmb>/Hesx1<tm1(cre)Jpmb> PMID:17360769
- Ezh2: Ezh2<em1Jbn>/Ezh2<em1Jbn> PMID:29244146
- Ednra: Ednra<tm1Ywa>/Ednra<tm1Ywa> PMID:9449664; Ednra<tm1Hku>/Ednra<tm1Hku> PMID:18199583; Ednra<tm2.1Hku>/Ednra<tm2.1Hku> PMID:18199583; 8 more
- Fkrp: Fkrp<tm1Scbr>/Fkrp<tm1Scbr> PMID:19155270
- l11Jus23: l11Jus23/l11Jus23 PMID:16466971
- Rpgrip1l: Rpgrip1l<tm1Urt>/Rpgrip1l<tm1Urt> PMID:17553904
- l4Jus14: l4Jus14/l4Jus14 PMID:16466971
- Lbx1: Lbx1<tm1Gld>/Lbx1<tm1Gld> PMID:10603357; Lbx1<em1Mwil>/Lbx1<em1Mwil> PMID:34906895
- g2e: g2e/g2e PMID:15755804
- B9d1: B9d1<tm1a(EUCOMM)Wtsi>/B9d1<tm1a(EUCOMM)Wtsi> PMID:21763481
- Gatad2b: Gatad2b<tm1a(EUCOMM)Hmgu>/Gatad2b<tm1a(EUCOMM)Hmgu> PMID:38238293
- l11Jus32: l11Jus32/l11Jus32 PMID:16466971
- Robo2: Robo2<tm1.1Rilm>/Robo2<tm1.1Rilm> PMID:18054781
- Ret (ret proto-oncogene): Ret<tm1.2Pern>/Ret<tm1.2Pern> PMID:18216204
- Vangl2: Vangl2<Lp>/Vangl2<Lp>
- l1Rk2: l1Rk2/l1Rk2
- Myo5b: Myo5b<tm1a(KOMP)Wtsi>/Myo5b<tm1a(KOMP)Wtsi> PMID:26201991
- Arhgap5: Arhgap5<tm1Jset>/Arhgap5<tm1Jset> PMID:12015964
- Neurod1: Neurod1<tm1Kan>/Neurod1<tm1Kan> PMID:16028233; Neurod1<tm1Kan>/Neurod1<tm1Mjts> PMID:16028233
- Gbe1: Gbe1<tm1.1Hoa>/Gbe1<tm1.1Hoa> PMID:21856731

Phenotype: perinatal lethality, complete penetrance
death of all organisms of a given genotype in a population within the perinatal period (Mus: E18.5 through postnatal day 1)
Identifier: MP:0011089
Synonyms: complete perinatal lethality
Parent terms: is a perinatal lethality; is a lethality during fetal growth through weaning, complete penetrance
Child terms with annotated genes: neonatal lethality, complete penetrance (554)
